actin crosslink formation
Bos taurus, Gene Ontology annotations

The process in which two or more actin filaments are connected together by proteins that act as crosslinks between the filaments. The crosslinked filaments may be on the same or differing axes.

Identifier: GO:0051764
Synonyms: actin crosslinking; formation of actin crosslink
Parent terms: is a actin filament organization
Aspect: biological process
Evidence codes: IBA biological aspect of ancestor; IEA electronic annotation; ISS sequence or structural similarity

Genes annotated directly (4):
- BAIAP2 (BAR/IMD domain containing adaptor protein 2): involved in, ISS; IBA
- EFHD2 (EF-hand domain family member D2): involved in, IEA
- EPS8 (EGFR pathway substrate 8, signaling adaptor): involved in, IEA
- MARCKS (myristoylated alanine rich protein kinase C substrate): involved in, IEA

Genes annotated directly: involved in, IBA (5):
GAS2L2, BAIAP2L1, BAIAP2L2, GAS2L3, GAS2L1
